# proton-transporting V-type ATPase complex assembly

Organism: Mus musculus
Source: Gene Ontology annotations
Aspect: biological process
Evidence codes: IEA electronic annotation; IMP mutant phenotype; ISO sequence orthology; ISS sequence or structural similarity

The aggregation, arrangement and bonding together of a proton-transporting V-type ATPase complex, proton-transporting two-sector ATPase complex that couples ATP hydrolysis to the transport of protons across a concentration gradient.

Genes annotated directly (3):
- Pip4p1 (phosphatidylinositol-4,5-bisphosphate 4-phosphatase 1): involved in, IMP PMID:29644770
- Dmxl1 (Dmx-like 1): acts upstream of or within, IMP PMID:38984989
- Tmem9 (transmembrane protein 9): involved in, ISS; IEA; ISO

Shown not to apply (1):
- Atp6ap1 (ATPase, H+ transporting, lysosomal accessory protein 1): involved in, IMP PMID:22467241

Further genes annotated to more specific terms (7):
- Vma21 (VMA21 vacuolar H+-ATPase homolog (S. cerevisiae))
- Tm9sf4 (transmembrane 9 superfamily member 4)
- Atp6v1b1 (ATPase, H+ transporting, lysosomal V1 subunit B1)
- Vma12 (vacuolar ATPase assembly factor VMA12)
- Aldob (aldolase B, fructose-bisphosphate)
- Dmxl2 (Dmx-like 2)
- Vma22 (vacuolar ATPase assembly factor VMA22)

Identifier: GO:0070070
Parent terms: is a proton-transporting two-sector ATPase complex assembly
Child terms with annotated genes: vacuolar proton-transporting V-type ATPase complex assembly (8)
